regulation of macrophage activation
Xenopus tropicalis, Gene Ontology annotations

Any process that modulates the frequency or rate of macrophage activation.

Identifier: GO:0043030
Synonyms: regulation of macrophage polarization
Parent terms: is a regulation of leukocyte activation
Regulates: regulates macrophage activation
Child terms with annotated genes: negative regulation of macrophage activation (1); positive regulation of macrophage activation (1); regulation of microglial cell activation (1)
Aspect: biological process
Evidence codes: IBA biological aspect of ancestor

Genes annotated directly (1):
- shpk (sedoheptulokinase): involved in, IBA

Further genes annotated to more specific terms (2):
kars1 cst7
